Organism: Pseudomonas aeruginosa PAO1
Source: iModulonDB, dataset precise364
Method: independent component analysis of an RNA expression compendium
Expression variance explained: 2.81%

Member genes:
- phzA2 (PA1899): phenazine biosynthesis protein PhzA [Function unknown]
- phzB2 (PA1900): phenazine biosynthesis protein PhzB [Function unknown]
- phzC2 (PA1901): phenazine biosynthesis protein PhzC [Amino acid transport and metabolism]
- phzD2 (PA1902): phenazine biosynthesis protein PhzD [Secondary metabolites biosynthesis, transport, and catabolism]
- phzE2 (PA1903): phenazine biosynthesis protein PhzE [Amino acid transport and metabolism]
- phzF2 (PA1904): trans-2,3-dihydro-3-hydroxyanthranilate isomerase [Function unknown]
- phzG2 (PA1905): pyridoxamine 5'-phosphate oxidase [Coenzyme transport and metabolism]
- PA2066: hypothetical protein [Function unknown]
- PA2067: hydrolase [Function unknown]
- PA2068: major facilitator superfamily transporter [Amino acid transport and metabolism]
- PA2069: carbamoyl transferase [Post-translational modification, protein turnover,and chaperones]
- hcnC (PA2195): hydrogen cyanide synthase subunit HcnC [Amino acid transport and metabolism]
- chiC (PA2300): chitinase [Carbohydrate transport and metabolism]
- PA2916: hypothetical protein [Amino acid transport and metabolism]
- PA3327: non-ribosomal peptide synthetase [Secondary metabolites biosynthesis, transport, and catabolism]
- PA3328: FAD-dependent monooxygenase [Energy production and conversion]
- PA3329: hypothetical protein [Secondary metabolites biosynthesis, transport, and catabolism]
- PA3330: short-chain dehydrogenase [Lipid transport and metabolism]
- PA3331: cytochrome P450 [Secondary metabolites biosynthesis, transport, and catabolism]
- PA3335: hypothetical protein [Translation, ribosomal structure and biogenesis]
- PA3336: major facilitator superfamily transporter [Amino acid transport and metabolism]
- lecB (PA3361): fucose-binding lectin PA-IIL [Function unknown]
- lasB (PA3724): elastase LasB [Amino acid transport and metabolism]
- opmD (PA4208): hypothetical protein [Cell wall/membrane/envelope biogenesis]
- phzM (PA4209): phenazine-specific methyltransferase [Translation, ribosomal structure and biogenesis]
- phzA1 (PA4210): phenazine biosynthesis protein [Function unknown]
- phzB1 (PA4211): phenazine biosynthesis protein [Function unknown]
- phzC1 (PA4212): phenazine biosynthesis protein PhzC [Amino acid transport and metabolism]
- phzD1 (PA4213): phenazine biosynthesis protein PhzD [Secondary metabolites biosynthesis, transport, and catabolism]
- phzE1 (PA4214): phenazine biosynthesis protein PhzE [Amino acid transport and metabolism]
- phzF1 (PA4215): trans-2,3-dihydro-3-hydroxyanthranilate isomerase [Function unknown]
- phzG1 (PA4216): pyridoxamine 5'-phosphate oxidase [Coenzyme transport and metabolism]
- phzS (PA4217): hypothetical protein [Energy production and conversion]

iModulon: QscR-2 iModulon
Regulator: RhlR or QscR
Function: Phenazine/Pyocyanin biosynthesis
Category: Biosynthetic Gene Cluster
Overlap with the known regulon: precision 45%, recall 62%
